Organism: Homo sapiens
Source: miEAA, NPInter mature

microRNAs (4):
- hsa-miR-1271-3p
- hsa-miR-140-3p
- hsa-miR-182-3p
- hsa-miR-96-5p

microRNA set: MEF2C-AS1
